microRNA set: AVL9
Species: Homo sapiens
Database: miEAA, miRTarBase mature

microRNAs (107):
hsa-miR-103a-3p, hsa-miR-1226-3p, hsa-miR-1247-3p, hsa-miR-1299, hsa-miR-1324, hsa-miR-146a-5p, hsa-miR-146b-5p, hsa-miR-15a-5p, hsa-miR-15b-5p, hsa-miR-16-5p, hsa-miR-183-5p, hsa-miR-186-5p, hsa-miR-195-5p, hsa-miR-1972, hsa-miR-20b-3p, hsa-miR-2114-5p, hsa-miR-214-5p, hsa-miR-218-5p, hsa-miR-219b-3p, hsa-miR-24-3p, hsa-miR-302a-3p, hsa-miR-302b-3p, hsa-miR-302c-3p, hsa-miR-302d-3p, hsa-miR-302e,
hsa-miR-302f, hsa-miR-30a-5p, hsa-miR-30b-5p, hsa-miR-30c-5p, hsa-miR-30d-5p, hsa-miR-30e-5p, hsa-miR-3133, hsa-miR-3166, hsa-miR-3192-5p, hsa-miR-3613-3p, hsa-miR-3689d, hsa-miR-372-3p, hsa-miR-373-3p, hsa-miR-377-5p, hsa-miR-383-3p, hsa-miR-3923, hsa-miR-3925-5p, hsa-miR-424-5p, hsa-miR-4284, hsa-miR-4300, hsa-miR-4311, hsa-miR-4511, hsa-miR-4524b-3p, hsa-miR-4534, hsa-miR-4537,
hsa-miR-455-3p, hsa-miR-4668-5p, hsa-miR-4755-3p, hsa-miR-4772-3p, hsa-miR-4793-3p, hsa-miR-4802-5p, hsa-miR-497-5p, hsa-miR-508-5p, hsa-miR-514a-5p, hsa-miR-518c-5p, hsa-miR-520a-3p, hsa-miR-520b-3p, hsa-miR-520c-3p, hsa-miR-520d-3p, hsa-miR-520e-3p, hsa-miR-520f-3p, hsa-miR-548a-3p, hsa-miR-548ar-3p, hsa-miR-548az-3p, hsa-miR-548az-5p, hsa-miR-548e-3p, hsa-miR-548f-3p, hsa-miR-548t-5p, hsa-miR-5588-3p, hsa-miR-5591-5p,
hsa-miR-5693, hsa-miR-593-5p, hsa-miR-6081, hsa-miR-6086, hsa-miR-6090, hsa-miR-6128, hsa-miR-636, hsa-miR-6499-3p, hsa-miR-6501-3p, hsa-miR-6505-5p, hsa-miR-6512-3p, hsa-miR-6514-3p, hsa-miR-6516-5p, hsa-miR-661, hsa-miR-6720-5p, hsa-miR-6726-5p, hsa-miR-6746-5p, hsa-miR-6811-3p, hsa-miR-6827-5p, hsa-miR-6838-5p, hsa-miR-6847-3p, hsa-miR-6849-3p, hsa-miR-6851-5p, hsa-miR-7153-5p, hsa-miR-766-3p,
hsa-miR-7703, hsa-miR-7977, hsa-miR-8082, hsa-miR-875-3p, hsa-miR-920, hsa-miR-922, hsa-miR-939-3p
